# TESK2 (testis associated actin remodelling kinase 2)

Organism: Homo sapiens
Source: KEA3, prePPI library
Content: binding partners predicted by PrePPI

Interacting proteins (285):
SMAD7, RIPK3, KSR1, FRK, ACVR1, BBS2, TGFBR1, IRAK4, TSC1, ABI1, TSSK3, NCK1, YES1, CDK4, CTNNB1, PIM3, JAK2, ADGRG2, STK35, TSSK4, BMPR1B, PARD3, EZR, PRKACB, TTN,
PTK2, CCNE1, CRK, JAK3, PRKCD, CUL3, CETN2, CDK2, ARHGAP6, MAK, BRAF, AKT1, MAPK3, EPB41, CDK1, ERBB2, CAMK1D, ABL1, DSTN, SDC4, NOTCH1, CDKN2A, FGR, PAK1, MINK1,
BARD1, EIF2AK2, LATS2, PRKD3, BCR, RPS6KC1, TLN1, CSNK1D, RAF1, JUP, EP300, CLK2, MAP3K8, ITGA5, STK40, SRC, STRN, SIRT1, MAP3K7, PRKD2, CDK5, OXSR1, LATS1, BMPR2, FN1,
LIMK1, CDK13, THBS1, CAMK1, YWHAE, FGFR1, NEK9, MAST3, GRB2, PIK3R4, KRT5, STAT1, MAST2, SPTAN1, AMOT, KDR, RPS6KB1, MAP3K20, CDK6, HDAC1, RASA1, ITGB3, LAMC1, PRKD1, MAP3K3,
IRAK1, MAPK1, PPFIA1, NUMB, CD151, MYLK2, MAPKAPK5, CAMK2A, RPS6KA5, GRK2, LAMB3, PKN1, CSNK2A3, HCK, PTPRK, MAP2K7, CDK11A, TEC, MARK2, HSP90AB1, STK4, PRKCA, RHOA, VRK3, SGK3,
STK38, PTEN, MYLK, ACTN3, YWHAQ, MAPK14, SMAD3, TSC2, PDPK1, BMX, GSK3B, TRIP6, CHEK1, YWHAZ, EGFR, MAP3K5, HSP90AA1, BTK, VCL, ACTN2, LYN, STK3, GRK5, PTK6, PRKACA,
CDK11B, DEDD, JAK1, HIPK3, CCND1, CHUK, CDC37, CCNA1, PLK1, CAMKK1, MMP14, TSSK6, ITGB4, CFL1, DSTYK, GSK3A, PRKCB, RAC1, ITGA6, KDM6B, DAPK3, MADD, ZBTB1, PRKAA1, RAD23B,
ACVRL1, PAK4, YWHAB, CCNB1, PRKCI, CDC42BPA, PRKCQ, TAOK2, CDC42BPG, SORBS1, STK25, PRKG1, HDAC7, RPS6KA2, CCNF, NCK2, CSK, MAP2K3, ESR1, PTK2B, MAP3K1, ACTN1, TRIB1, RPS6KA1, AURKA,
ITK, KRT14, PRKCE, DYRK1A, CCND3, CCND2, ROCK1, LAMA3, BCAR1, ATM, ACVR1C, CAMK2D, STK11, CSNK2A1, SYK, CDK9, INPPL1, CSNK1E, DAPK2, ULK2, ABL2, BLK, EPB41L5, PRKCZ, PAK2,
TOR1AIP1, ERBB4, PKN2, FKBP5, ILK, PLK3, TSSK2, MAP2K1, COL17A1, MAP3K4, YWHAG, MAPK6, MAP2K5, CSNK2A2, BRCA1, MAP3K11, PRKAR2A, CASK, TEX14, ERBB3, LAMB1, NUAK2, CAMK2B, APC, LCK,
MERTK, CLK3, KSR2, PSKH1, DSP, SH2B2, THY1, KIT, ARHGEF18, BCL2, TRIB3, PRKAA2, SCYL2, FYN, PLEKHA7, CAMKK2, CSNK1G2, UBR2, IKBKB, STAT3, MAP3K10, MATK, DAPK1, LAMA5, WNK3,
MAPKAPK2, LRRK2, PLEC, MAP4K1, RIPK1, CCNI, TSSK1B, CCNA2, PHKG2, DLC1
